# normal protein kinase activity during cellular response to hydroxyurea

Organism: Schizosaccharomyces pombe
Source: PomBase single-locus phenotype annotations

A molecular function phenotype in which the observed rate of a protein kinase activity is normal (i.e. indistinguishable from wild type) during a cellular response to hydroxyurea.

Genes whose perturbation gives this phenotype (4):
- rad17 (RFC-like checkpoint protein Rad17): rad17-K118E (amino_acid_mutation, Not assayed or wild type, Enzyme assay data) PMID:11313455; rad17-d14 (amino_acid_mutation, Not assayed or wild type, Enzyme assay data) PMID:10683155
- bdf1 (Swr1 complex bromodomain subunit Bdf1): bdf1delta (deletion, Enzyme assay data) PMID:22095079
- hsk1 (Dbf4(Dfp1)-dependent protein kinase Hsk1): hsk1-89 (amino_acid_mutation, Not assayed or wild type, Enzyme assay data) PMID:11359920
- bdf2 (bromodomain-containing protein): bdf2delta (deletion, Enzyme assay data) PMID:22095079

Identifier: FYPO:0004548
Synonyms: normal protein kinase activity during cellular response to HU
Parent terms: is a normal protein kinase activity
